Organism: Homo sapiens
Source: miEAA, miRWalk GO mature

microRNAs (6):
- hsa-miR-10a-5p
- hsa-miR-132-3p
- hsa-miR-296-3p
- hsa-miR-335-5p
- hsa-miR-615-3p
- hsa-miR-98-5p

microRNA set: GO0042166 acetylcholine binding
